Transcription factor: JRKL (JRK like)
Species: Homo sapiens
Database: ChEA3 tissue library, prostate
Content: genes co-expressed with the factor in samples of this tissue

Co-expressed genes (300):
RP11-244H3.4 ERICH3 TEX46 AC008759.1 BEST4 TMEM167B GTF2B WDR47 RRAGC CD58 RP11-58A11.2 SLC25A24 PPIAL4A DDX20 CFAP276 RPS15AP10 STXBP3 LRRC42 PHB1P12 DYNLT4 PTP4A2 ZNF691 GJA9 HCRTR1 PTGES3P1
RP11-241F15.10 TEKT2 GPR61 TAF13 FTH1P1 GBP6 OR7A5 RP11-767N6.2 EFCAB7 CD101 AK4P1 KCNA3 LRIF1 UBXN10 RP11-465B22.3 LZIC FOXD2 SIKE1 SLC22A15 TAF12 ZFP69B GPATCH3 KYAT3 RP11-490K7.4 EXO5
ATG4C VAMP3 EMBP1 IL23R ZSCAN20 ELOCP19 ZNF683 LRRC8C TLCD4-RWDD3 ATXN7L2 TRIP4 PLPPR4 BTBD8 TTC4 MTF2 TRMT13 PPM1J SPOCD1 RP11-486B10.4 KIF17 CCDC17 VTCN1 SH3GLB1 KANK4 CYP4Z2P
PTPN22 FAAHP1 RHBDL2 CPLANE2 TNNI3K ZNHIT6 TFAP2E PPIEL ANO7L1 DRAM2 C1orf174 TEX38 SPAG17 RP1-27O5.3 PLA2G2D HTR1D VAV3 ZFP69 CIROZ CHCHD2P6 DIO1 SVBP SPATA1 KCNA2 CYB561D1
IAPP LAMTOR5 PHTF1 NPPA HPCAL4 PDIK1L HAO2 AK5 GPR3 ZMYND12 BCL10 GFAP KTI12 HSPE1P8 AC090154.1 CFAP299 ARMH1 BEND5 TRAPPC3 CAP1 AP4B1 FPGT CALML6 FRRS1 CZIB
IFT25 HDIP1 GFI1 BDKRB1 ACTG1P4 LRRC40 C1QTNF12 MST1P2 LEPROT RSBN1 STX12 ERMAP MYCL NECAP2 AUNIP CFL1P6 C1orf52 RP4-635E18.9 PDZK1 GIN1 SLC1A7 CYP4Z1 DDX11L9 RP5-1052I5.2 CENPS-CORT
SNIP1 NRDC ADPRS CDC42 TMIGD3 PHF13 GNAI3 TARDBP AKR7A3 FAM169BP FAM167B ADORA3 RBP7 PPIH TOE1 MMEL1 WRAP73 SYT6 DISP3 TSSK3 MTCO1P12 ADGRB2 TXNDC12 RSPO1 FOXO6
DNAJB4 TAFA3 SNX7 PLA2G2C FUCA1 RLF DIRAS3 RHCE MAGOH SMIM1 IL12RB2 MTF1 XKR8 ZMYM1 EXTL1 ANKRD34A CH17-60O17.11 IGHVII-44-2D PARS2 CAMTA1 FGF9 GPX7 CASS4 RP4-740C4.5 OXCT2
NUDT17 MCOLN3 ST6GALNAC3 SPATA21 ALX3 C1orf162 EPHA8 PPCS MIER1 SLC19A4P RPSAP65 BMP8A RP11-96L14.8 ACTN4P2 CD160 ANKRD13C-DT EFCAB14 RPS4XP4 VANGL1 RAB42 INSL5 NBPF13P TNFRSF8 CFAP57 PITHD1
PKN2 SELENOF TBX15 C1orf94 SYF2 MED8 ZMYM6 DMRTA2 SYDE2 RP4-682C21.2 OSCP1 RP11-345P4.6 KDF1 ZNF593 TMIGD2 FPGT-TNNI3K PRKAB2 AC004019.10 TRIT1 SLC71A1 RP11-329A14.2 KB-1980E6.2 TAL1 KLHDC7A DMBX1
GPHRA RP5-864K19.6 UBL4B TMEM50A LDLRAD1 TMEM35B FCGR1BP GPBP1L1 DCLRE1B DNAJC16 C1QA CD2 ELOA RWDD3 HPDL ANKUB1 AKIRIN1 SLC45A1 HS2ST1 CTTNBP2NL AKR7L CTD-2206N4.4 GBP5 SEPTIN14 RP4-706A16.3
SLC25A34 PLA2G2F MATN1 SLC24A2 RP4-592A1.4 ABCA4 LLNLF-173C4.2 MASP2 TMEM61 ANKRD35 RP11-108M9.5 ITGB3BP DIPK1A PPP1R8 CA6 DNAJC6 PERM1 GRIK3 CTBS TTC22 TAS1R3 PEX11B RP11-526D8.7 TP73 CORT
